Transcription factor: ZNF852 (zinc finger protein 852)
Species: Homo sapiens
Database: ChEA3 tissue library, innate immunity
Content: genes co-expressed with the factor in samples of this tissue

Co-expressed genes (300):
UGCG, OFD1, CLEC4C, ZBTB33, ITCH, RP11-100G15.10, SLC9C2, FHIP1A, CCDC186, CD2AP, PHEX, LDC1P, IRF8, FCHSD2, ABHD15, ERLN, NIN, GRAMD1B, RPS24P17, BTAF1, BNIP3P41, ZFAT, AC008984.6, ATP11B, PLAC8,
LAMP5, CTD-2547E10.6, SYCP2L, HMHB1, JCHAIN, IL18R1, USP24, PFKFB2, RUNX2, OVOS2P, ZDHHC17, CCDC50, SLC12A3, TCF4, ERN1, SMC6, HEATR5B, UBR2, SLC15A4, CCR2, AC018634.9, FAM217A, RP11-356M20.1, RPS3A, ZNF736,
TXNDC5, CLCN5, LIMD1, INPP4A, MLECP1, CEP128, LILRA4, KLHL33, SIDT1, PRKCB, GAPT, MRPS31P4, ATOSA, TDRD1, TEP1, HSPE1P18, KDM5A, RGS7, TARBP1, HIGD1A, PAFAH2, DCK, HERPUD1, C5orf34, WDR64,
SLC7A6, OTULIN, NIBAN3, KRT8P5, NEFLP1, IKZF1, PIK3CD, ARL5C, PPM1J, L3MBTL3, RP11-203M5.6, TMIGD2, KLRF2, IGHD3-3, ZNF354B, MRPL51P2, MRPS31P5, AC007253.1, NPM1P25, CARD11, RPS6KA4, AC005041.11, NR5A1, P2RY14, IDH3A,
HRNR, ZNF175, POLB, SMPD3, TRAPPC8, NGLY1, CEP192, MDN1, TATDN3, PIGCP1, RABGAP1L, MPEG1, RP11-632K20.7, SLA2, MSL2, KCNA5, TTC39A, SMIM5, ZNF589, MTND4P15, GUCY2D, ITM2C, SEL1L3, SLC25A47P1, KCNK1,
ADAT1, NBPF10, SF3A3P2, RP3-468K18.6, TSSK4, MZB1, PIBF1, UBE2J1, MIS18BP1, MYCL, TRBV1, MED23, FRYL, MTMR1, RP11-463D19.2, NACA, NLRP7, KCNK16, ZNF551, WDR88, LNPEP, DHTKD1, RP5-1092L12.2, DSN1, CCDC183,
PLCXD2, PACSIN1, ARK2N, TM9SF2, CEP120, CLIC3, RPS23, TTC21B, AZIN2, UTRN, EIF2AK4, MAP2K6, SCML2, NT5DC1, IGHD2-15, ZNF256, AOX3P, WAPL, GPATCH11, RBL1, ZNF266, GZMB, MROH9, PIK3CG, WDR49,
CPT1A, NOTCH4, MON2, MASP2, RPS27, C12orf75, RELCH, PTCRA, RP11-258C19.4, FAABTP, DNHD1, SPCS1, USP45, SF3B1, SNX29P1, ZSCAN16, RP11-124L9.6, RP11-248C1.3, SP3, BSPRY, NUFIP2, CARMIL2, RHEX, GLRX5, CASP8AP2,
SETX, SCAF11, PLD4, RASD1, LRRC36, TAF5, RP11-22B23.1, RAP1GAP2, CTD-2010I16.1, TRAF4, HNRNPA1L2, DERL3, ACAP2, TP53TG5, IGHJ2P, CDHR5, ZNF805, CNOT1, KCTD19, HNRNPA1P49, OGT, PTBP3, PHC3, AL109923.1, SCAMP5,
SCT, TRMT2B, RP11-75A9.3, BIRC6, API5, PDS5A, PAN2, SLC23A1, MTDH, CDCA7L, TACC1, AC002400.1, N4BP2, NRDC, KICS2, BTLA, SLC67A2, TLR7, ATAD2B, GUCY1A1, CRYM, SKIC3, AL356053.1, CNOT6L, VPS13A,
ERCC6L2, ITGA4, SEPTIN1, LL22NC03-30E12.13, ZGRF1, CTD-2117L12.3, MYOT, ZNF227, POLK, RBL2, SPCS3, CDC40, CCDC39, TMEM260, SPIB, ANKRD61, PPWD1, MMRN1, TPT1, LTK, CDC14A, TRAV22, ADD3, POLA1, DPRXP1,
RPL39, MTPN, RP4-816N1.8, OR3A3, RPL30, RP4-799P18.5, ATE1, RANBP6, ZNF705EP, SRBD1, MYOM1, RPL38P3, SFMBT2, REPIN1, AC087163.2, SNRPGP4, NCAPD3, PLVAP, TMEM161B, ELF1, SLC68A2P, UHMK1, THEM5, IRAK4, PLXNA4
